Compounds and their targets, DrugCentral
Organism: Lactobacillus fermentum

glutamic acid: Glutamate racemase (murI; pKi 4.55; enzyme)
